GO term: lens fiber cell development
Species: Canis lupus familiaris
Database: Gene Ontology annotations
Description: The process whose specific outcome is the progression of a lens fiber cell over time, from its formation to the mature structure. Cell development does not include the steps involved in committing a cell to a lens fiber cell fate. A lens fiber cell is any of the elongated, tightly packed cells that make up the bulk of the mature lens in a camera-type eye.
Identifier: GO:0070307
Synonyms: lens fibre cell development
Parent terms: is a epithelial cell development; part of lens fiber cell differentiation
Child terms with annotated genes: lens fiber cell morphogenesis (3)
Aspect: biological process
Evidence codes: IEA electronic annotation

Genes annotated directly (2):
- BFSP1 (beaded filament structural protein 1): involved in, IEA
- TMOD1 (tropomodulin 1): involved in, IEA

Further genes annotated to more specific terms (3):
- ATF4 (activating transcription factor 4)
- EPHA2 (EPH receptor A2)
- PROX1 (prospero homeobox 1)
